# PD224618

Organism: Homo sapiens
Source: Probes & Drugs

Targets (9):
- CCNH (cyclin H): biochemical pActivity 6.36
- CDK12 (cyclin dependent kinase 12): biochemical pActivity 7.17
- CCNT1 (cyclin T1): biochemical pActivity 6.92
- CDK2 (cyclin dependent kinase 2): biochemical pActivity 5.71
- CCNA2 (cyclin A2): biochemical pActivity 5.71
- CDK13 (cyclin dependent kinase 13): biochemical pActivity 6.92
- CDK7 (cyclin dependent kinase 7): biochemical pActivity 6.36
- CDK9 (cyclin dependent kinase 9): biochemical pActivity 6.92
- CCNK (cyclin K): biochemical pActivity 7.17
